Organism: Danio rerio
Source: Gene Ontology annotations
Aspect: molecular function
Evidence codes: IEA electronic annotation; ISS sequence or structural similarity

Genes annotated directly (1):
- ptdss1a (phosphatidylserine synthase 1a): enables, ISS; IEA

GO term: L-serine-phosphatidylcholine phosphatidyltransferase activity
Catalysis of the reaction: a 1,2-diacyl-sn-glycero-3-phosphocholine + L-serine = 1,2-diacyl-sn-glycero-3-phospho-L-serine + choline.
Identifier: GO:0106258
Parent terms: is a phosphotransferase activity, for other substituted phosphate groups
